# GO0005159 insulin like growth factor receptor binding

Organism: Rattus norvegicus
Source: miEAA, miRWalk GO mature

microRNAs (4):
- rno-miR-1-3p
- rno-miR-144-3p
- rno-miR-206-3p
- rno-miR-320-3p
